Organism: Mus musculus
Source: Gene Ontology annotations
Aspect: molecular function
Evidence codes: IBA biological aspect of ancestor; IEA electronic annotation; IMP mutant phenotype; ISO sequence orthology; ISS sequence or structural similarity

Genes annotated directly (1):
- Cbs: enables, IMP (occurs in liver) PMID:10953023; IMP (occurs in liver) PMID:7878023; IEA; ISS; 2 more

GO term: cystathionine beta-synthase activity
Catalysis of the reaction: L-serine + L-homocysteine = cystathionine + H2O.
Identifier: GO:0004122
Parent terms: is a hydro-lyase activity
